Organism: Xenopus tropicalis
Source: Gene Ontology annotations
Aspect: molecular function
Evidence codes: IEA electronic annotation

Genes annotated directly (1):
- mid1ip1 (MID1 interacting protein 1): enables, IEA

GO term: gamma-tubulin complex binding
Binding to a gamma-tubulin complex.
Identifier: GO:0140496
Parent terms: is a protein-containing complex binding
